# smooth muscle

Organism: Homo sapiens
Source: Harmonizome dataset TISSUES Experimental Tissue Protein Expression Evidence Scores
Set type: tissue
Association: protein-tissue associations by integrating evidence from experimental studies
Measurement: association by data aggregation

Muscle tissue that lacks cross striations, that is made up of elongated spindle-shaped cells having a central nucleus, and that is found in vertebrate visceral structures (as the stomach and bladder) as thin sheets performing functions not subject to conscious control by the mind and in all or most of the musculature of invertebrates other than arthropods. (BRENDA Tissue and Enzyme Source Ontology, BTO_0001260)

Genes (20):
NUCLEOLIN, NPM1, FUS, TAGLN, ALYREF, CNN1, RAMAC, SLMAP, TRAP1, SCAF8, MDM2, HMGB1, H3-4, DES, LMNA, H3-3A, HDAC2, HNRNPC, HNRNPL, HNRNPA2B1
